Organism: Homo sapiens
Source: Human Reference Atlas ASCT+B tables
Organ: liver
References: PMID:29313948; https://doi.org/10.1111/imm.12888

Protein markers (1):
CD1C

Cell type: Conventional DC 2, liver
Located in: hepatic Lobule
